SCML4 (Scm polycomb group protein like 4)
Homo sapiens, ChIP-Atlas target genes

Method: ChIP-seq peaks within 1 kb of the transcription start site, averaged over public experiments; at most 1,000 genes are listed

Genes ranked by mean peak score (13):
MTRNR2L2, MTRNR2L8, RGPD2, RGPD1, MTRNR2L9, USP17L5, USP17L30, USP17L29, USP17L28, USP17L27, USP17L26, USP17L25, USP17L24
